regulation of phagosome maturation (GO:1905162)
Mus musculus, miEAA, GO Annotations indirect mature

microRNAs (15):
mmu-let-7b-5p, mmu-miR-149-5p, mmu-miR-17-5p, mmu-miR-1971, mmu-miR-1981-5p, mmu-miR-19b-3p, mmu-miR-3092-3p, mmu-miR-3110-5p, mmu-miR-324-3p, mmu-miR-5125, mmu-miR-541-5p, mmu-miR-696, mmu-miR-758-3p, mmu-miR-7b-5p, mmu-miR-9-5p
